HCN1 (Homo sapiens): relations recorded in curated interaction databases

HCN1 interacts with A2ML1 (BioGRID) [PMID 33961781]; ALDH1A3 (BioGRID) [PMID 33961781]; ANXA8 (BioGRID) [PMID 33961781]; C3 (BioGRID) [PMID 33961781]; C4A (BioGRID) [PMID 33961781]; CALML5 (BioGRID) [PMID 33961781]; CAPG (BioGRID) [PMID 33961781]; CRABP2 (BioGRID) [PMID 33961781]; EPPK1 (BioGRID) [PMID 33961781]; EVPL (BioGRID) [PMID 33961781]; FGA (BioGRID) [PMID 33961781]; FGG (BioGRID) [PMID 33961781]; GLTP (BioGRID) [PMID 33961781]; GSDMA (BioGRID) [PMID 33961781]; H2AC20 (BioGRID) [PMID 33961781]; H3-7 (BioGRID) [PMID 33961781]; HAL (BioGRID) [PMID 33961781]; HBB (BioGRID) [PMID 33961781]; HCN2 (BioGRID/HPRD) [PMID 12034718, 12928435]; HCN3 (BioGRID) [PMID 12928435]; HCN4 (BioGRID) [PMID 12928435, 21456027, 33961781]; HMOX1 (BioGRID) [PMID 33961781]; HP (BioGRID) [PMID 33961781]; IGHM (BioGRID) [PMID 33961781]; IL36RN (BioGRID) [PMID 33961781].
HCN1 interacts with IVL (BioGRID) [PMID 33961781]; KLK10 (BioGRID) [PMID 33961781]; LCN2 (BioGRID) [PMID 33961781]; LGALS3 (BioGRID) [PMID 33961781]; LGALS7 (BioGRID) [PMID 33961781]; LGALS7B (BioGRID) [PMID 33961781]; MACROH2A1 (BioGRID) [PMID 33961781]; MVP (BioGRID) [PMID 33961781]; NCCRP1 (BioGRID) [PMID 33961781]; NDRG2 (BioGRID) [PMID 33961781]; NEDD4L (BioGRID) [PMID 24451387]; PEX5 (BioGRID) [PMID 33961781]; PEX5L (BioGRID) [PMID 27911380]; PKP1 (BioGRID) [PMID 33961781]; PLA2G4D (BioGRID) [PMID 33961781]; POF1B (BioGRID) [PMID 33961781]; PPL (BioGRID) [PMID 33961781]; PPP2R5A (BioGRID) [PMID 33961781]; PPP2R5B (BioGRID) [PMID 33961781]; PPP2R5C (BioGRID) [PMID 33961781]; PSMD10 (BioGRID) [PMID 33961781]; QDPR (BioGRID) [PMID 33961781]; RNF123 (BioGRID) [PMID 29676528]; SDR16C5 (BioGRID) [PMID 33961781]; SERPINA1 (BioGRID) [PMID 33961781].
HCN1 interacts with SERPINA3 (BioGRID) [PMID 33961781]; SERPINB1 (BioGRID) [PMID 33961781]; SERPINB3 (BioGRID) [PMID 33961781]; SERPINB4 (BioGRID) [PMID 33961781]; SERPINB5 (BioGRID) [PMID 33961781]; SULT2B1 (BioGRID) [PMID 33961781]; TF (BioGRID) [PMID 33961781]; TGM1 (BioGRID) [PMID 33961781]; TMEM74 (BioGRID) [PMID 30886335]; TREX2 (BioGRID) [PMID 33961781]; TRIM29 (BioGRID) [PMID 33961781]; TYMP (BioGRID) [PMID 33961781].
HCN1 is affected by 3',5'-cyclic AMP (IntAct) [PMID 11331358, 14681455, 17178405, 19181406, 19555650, 21358644 and 2 more].